Gene set: AICARDI-GOUTIERES SYNDROME
Species: Homo sapiens
Database: Enrichr library ClinVar 2025
Set type: genes associated with a disease
Resource: https://www.ncbi.nlm.nih.gov/clinvar/

Genes (9):
- ADAR (adenosine deaminase RNA specific)
- TREX1 (three prime repair exonuclease 1)
- RNASEH2B (ribonuclease H2 subunit B)
- TLDC2 (TBC/LysM-associated domain containing 2)
- IFIH1 (interferon induced with helicase C domain 1)
- RNASEH2A (ribonuclease H2 subunit A)
- DCLRE1C (DNA cross-link repair 1C)
- RNASEH2C (ribonuclease H2 subunit C)
- SAMHD1 (SAM and HD domain containing deoxynucleoside triphosphate triphosphohydrolase 1)
